Organism: Xenopus tropicalis
Source: Gene Ontology annotations
Aspect: biological process
Evidence codes: IBA biological aspect of ancestor

Genes annotated directly (1):
- lcp2 (lymphocyte cytosolic protein 2): involved in, IBA

GO term: mast cell activation
The change in morphology and behavior of a mast cell resulting from exposure to a cytokine, chemokine, soluble factor, or to (at least in mammals) an antigen which the mast cell has specifically bound via IgE bound to Fc-epsilonRI receptors.
Identifier: GO:0045576
Parent terms: is a myeloid leukocyte activation
